# GCAGUGA

Organism: Gallus gallus
Source: miEAA, miRBase Seed family mature

microRNAs (2):
gga-miR-6600-3p, gga-miR-2128
